Organism: Homo sapiens
Source: ChEA3 tissue library, ovary
Content: genes co-expressed with the factor in samples of this tissue

Co-expressed genes (300):
ZBTB12, CASKIN1, TUBB8P9, CAMKV, KLF14, MYL7, RADIL, PPY2P, CRYBA4, RP11-424C20.2, IP6K2, SLC32A1, AC007279.2, RP11-164H5.1, NRTN, RP11-379B18.1, RPS3AP14, RP11-1100L3.4, TCF7L1, UNC119B, UBE2F-SCLY, SLC2A7, RP11-747H12.3, AC006987.6, RPL34P27,
RP11-97F8.1, RP11-478C6.1, SLC7A10, CTD-2501B8.5, PLA2G12AP2, ATP5MGP2, RP11-266I3.8, MTND1P3, RPL19P1, MTATP6P17, GHC-1077H7.2, ELOCP3, AC024082.3, RP1-315G1.1, OSBPL9P4, SRSF10P1, CTD-2290C23.1, RBM22P6, IL27, RBM22P7, SMARCE1P3, RP11-521C20.1, DRAXINP1, MTCYBP24, RP11-443I9.1,
RPL7P25, OR2S2, RP11-115P21.1, IGHVII-53-1, OR2AG2, RCOR2, CCT7P1, RP11-22C8.1, GAD1, FUT1, OR52A1, ADH7, RPL7L1P12, LLPAC-136A2.1, SLN, RP11-768G7.1, FAM181B, USP12PY, RP11-819M15.1, RPL7L1P11, UBE2V1P9, THAP8, OR8B9P, SMARCC1, RP11-14I17.1,
PJVK, KRT18P27, MYF5, PSG10P, CTC-458A3.1, RP11-159H20.3, MTND4P21, RP11-388G3.1, RBMS2P1, DPY19L2P4, LHX3, COL26A1, MTND2P5, JPH4, PBX2, SRSF12, CADM1, CTC-559E9.12, CIR1P1, MEX3A, SULT1C5P, C20orf173, CDH10, RXRG, RPS7P11,
ZNF853, RP11-701P16.3, ARHGEF25, EFNB3, DDX6P2, TBC1D28, CHST8, NF1P4, DMRTC1, RP11-472B18.1, OR51V1, RP11-694I15.7, SMAD1, SOX21, COL2A1, CPSF1P1, AC003045.1, RP11-1021N1.1, RPL34P1, VANGL2, ENTREP3, TYR, HNRNPA1L2, OSTCP2, NT5DC4,
CRHR2, ZNF536, MKRN9P, AGGF1P8, AICDA, SLC7A15P, SERPINA2, RP11-632K21.3, RPL21P135, CBX2, SIX2, SPEF1, SULT1E1, ROR2, ZMYM3, PQBP1, TTYH2, ENPP7P2, LRRTM1, FOXP4, HNRNPA1P6, NKX6-1, OR1J2, MTND5P1, SIRAL2,
CENPVL1, RP11-141O19.1, CDK5R2, AC006026.1, RP11-551L14.8, HNRNPA3, RPL7AP60, RP1-309K20.6, FKBP4P6, ZNF212, PSMD10P2, SNRNP200, CSH2, RP13-88F20.1, C12orf42, RP1-131F15.2, DIRAS2, C1orf226, CTD-3092A11.3, NLRP2B, ISYNA1, INSL6, ATCAY, CTC-559E9.6, KHDC1L,
CORO2B, ZNF783, LSG1, PLK4, MCM2, RPSAP33, HMGA1P2, ZNF358, OR2B6, RP11-471G13.5, CLEC1A, SEMA3G, RP1-40G4P.1, AC009120.8, HSD3BP4, AKAP8L, SPACA7, GOLGA2P7, ZNF781, CCR6, CCNB3, FAM171A2, TRPV6, ITM2C, SUPT5H,
LSM14B, ARHGEF17, RBBP8P1, MACROH2A2, TEKT3, RP11-820K3.3, MAGEB18, NPHS1, ESPNL, VRTN, PRSS42P, ZNF786, MED12, RP11-449L13.2, GUSBP8, CHERP, AURKC, DVL3, RP11-182N22.7, CLIP3, LHX1, KCNC1, FGFR1, VASN, RP11-128A6.3,
FOXD4, ZNF282, PNLIP, TRIL, ENKUR, RP11-561N12.5, PDIA4, PHC1P1, MARCKSL1, GPRC5B, DLX3, APBB1, OR2G3, CCDC102B, VDAC1P8, SCN5A, FMC1-LUC7L2, PCGF2, PES1P2, PCDH8, SPMIP5, SMC1B, KRABD3, DMRTC1B, UBE2O,
LRRC4B, EHMT1, RP11-403D15.1, ADAM11, PKDCC, ARX, FTHL17, OPALIN, BTN2A3P, CCNHP1, NRXN2, AC002310.17, RP11-119F7.3, DMP1, STK31, ZC3H12B, MAGED4, OLA1P2, CMTM5, MAFIP, FAHD2CP, RHBDL1, MKRN4P, HOXA6, CTB-23I7.3,
C1QL4, KRT8P39, MIR1915HG, ZNF687, GNRHR, GDF11, TMEM132E, FZD2, SPTB, AF186192.5, RTN4R, AC073310.4, ALX4, U51561.1, FYN, TRIM73, BICRA, FBXO17, RP11-362F19.2, RBMX2P5, PDK2, VDAC2P4, CPXM1, RP4-801G22.3, C1GALT1P2

Transcription factor: SALL2 (spalt like transcription factor 2)
